Solute carrier family 6 (SLC6)
Homo sapiens, HGNC gene groups

References: PMID:23506866.

Identifier: HGNC group 2159
Parent terms: subgroup of Solute carrier families (SLC)

Members (21):
SLC6A1, SLC6A10P, SLC6A11, SLC6A12, SLC6A13, SLC6A14, SLC6A15, SLC6A16, SLC6A17, SLC6A18, SLC6A19, SLC6A2, SLC6A20, SLC6A21P, SLC6A3, SLC6A4, SLC6A5, SLC6A6, SLC6A7, SLC6A8, SLC6A9
